GO term: sphingomyelin phosphodiesterase activity
Species: Gallus gallus
Database: Gene Ontology annotations
Description: Catalysis of the reaction: H2O + sphingomyelin = ceramide + choline phosphate + H+.
Identifier: GO:0004767
Synonyms: sphingomyelinase activity
Parent terms: is a phosphoric diester hydrolase activity; is a sphingophospholipase activity
Child terms with annotated genes: sphingomyelin phosphodiesterase D activity (1); acid sphingomyelin phosphodiesterase activity (1); neutral sphingomyelin phosphodiesterase activity (1)
Aspect: molecular function
Evidence codes: IBA biological aspect of ancestor; IEA electronic annotation

Genes annotated directly (2):
- ENPP7 (ectonucleotide pyrophosphatase/phosphodiesterase 7): enables, IBA; IEA
- SMPD2 (sphingomyelin phosphodiesterase 2): enables, IEA; IBA

Genes annotated directly: enables, IEA (5):
LOC121108934, SMPD1, SMPD3, SMPD4, SMPDL3B
